GO term: nucleic acid binding
Species: Homo sapiens
Database: Gene Ontology annotations
Description: Binding to a nucleic acid.
Identifier: GO:0003676
Parent terms: is a binding
Child terms with annotated genes: transcription regulatory region nucleic acid binding (1519); DNA binding (2300); RNA binding (2074); DNA/RNA hybrid binding (5); annealing activity (11)
Aspect: molecular function
Further genes annotated only to more specific terms: 3635
Evidence codes: EXP inferred from experiment; IBA biological aspect of ancestor; IDA direct assay; IEA electronic annotation; IMP mutant phenotype; NAS non-traceable author statement; TAS traceable author statement

Genes annotated directly (32):
- ACIN1 (apoptotic chromatin condensation inducer 1): enables, NAS PMID:10490026; IEA
- ASCL1 (achaete-scute family bHLH transcription factor 1): enables, EXP PMID:28402879
- BRD9 (bromodomain containing 9): enables, NAS PMID:18559093
- DOT1L (DOT1 like histone lysine methyltransferase): enables, EXP PMID:12628190
- EHD2 (EH domain containing 2): enables, TAS PMID:10673336
- EHD3 (EH domain containing 3): enables, TAS PMID:10673336
- EHD4 (EH domain containing 4): enables, TAS PMID:10673336
- ETS1 (ETS proto-oncogene 1, transcription factor): enables, EXP PMID:25083921
- FOXA2 (forkhead box A2): enables, EXP PMID:28644006
- FOXO1 (forkhead box O1): enables, EXP PMID:18786403
- FOXO4 (forkhead box O4): enables, EXP PMID:11352721
- H1-9P (H1.9 linker histone, pseudogene): enables, IDA PMID:12920187
- HMGA2 (high mobility group AT-hook 2): enables, EXP PMID:29262356
- IMPDH1 (inosine monophosphate dehydrogenase 1): enables, IDA PMID:14766016
- KDM5B (lysine demethylase 5B): enables, EXP PMID:20403335; IMP PMID:20403335
- MECP2 (methyl-CpG binding protein 2): enables, EXP PMID:20405910
- PA2G4 (proliferation-associated 2G4): enables, IDA PMID:15073182
- PAGE4 (PAGE family member 4): enables, EXP PMID:21357425
- PPARG (peroxisome proliferator activated receptor gamma): enables, EXP PMID:19043829
- RNASEH1 (ribonuclease H1): enables, TAS PMID:9799596; IEA
- RYBP (RING1 and YY1 binding protein): enables, EXP PMID:19170609; EXP PMID:20696397
- SAMHD1 (SAM and HD domain containing deoxynucleoside triphosphate triphosphohydrolase 1): enables, IDA PMID:22461318
- SNRNP27 (small nuclear ribonucleoprotein U4/U6.U5 subunit 27): enables, NAS PMID:7931148
- SPRN (shadow of prion protein): enables, IBA; IEA
- SULT2B1 (sulfotransferase family 2B member 1): enables, IMP PMID:12923182
- TDG (thymine DNA glycosylase): enables, EXP PMID:18512959
- TRIM27 (tripartite motif containing 27): enables, TAS PMID:3380101
- UHRF1 (ubiquitin like with PHD and ring finger domains 1): enables, EXP PMID:18772889
- USP6 (ubiquitin specific peptidase 6): enables, TAS PMID:1565468
- YBX1 (Y-box binding protein 1): enables, IEA; IBA
- YBX2 (Y-box binding protein 2): enables, IEA; IBA
- YBX3 (Y-box binding protein 3): enables, IEA; IBA

Genes annotated directly: enables, IEA (585):
ERVK-6, KRR1, REXO1L1P, PINX1, DAZAP1, SRSF7, ZCCHC9, RTEL1, EIF4A1, POP7, HNRNPAB, SRBD1, RBM46, PEG10, ENDOD1, NXF5, PCBP2, R3HDM2, TDRD12, TSN, KHDRBS2, REXO5, ERI1, RNPC3, SKIC2,
REXO1, ERVK-11, NKRF, ZNF346, RNASE2, ZNF385B, AKAP17A, CHERP, SF1, GIN1, CELF2, AKAP1, U2AF2, ARPP21, TDRKH, YTHDC2, DDX39B, ZNF830, ELAVL3, RBM44, EXOSC1, DNAJC21, SF3A3, TRIT1, HNRNPCL1,
TIGD4, TUT7, RECQL4, RBMY1B, HERV-K104, DARS1, RNASE8, TFIP11, ALKBH8, GPATCH8, TTC14, UPF3A, SYNJ2, CPEB2, BRAP, DDX3Y, SYNJ1, TIGD1, EWSR1, HNRNPA1, ZNF318, DDX19A, CMTR1, MTERF2, DBF4,
PABPC3, ENPP1, GPATCH3, RBM26, ERVK-25, RBM47, TUT1, SNRNP35, SLIRP, MTERF4, DDX6, SAFB, NXF1, ERVK-7, AGGF1, CSDC2, TIGD3, PAN2, LARP6, ALYREF, GPATCH2, PUF60, RPA1, ISG20, DDX21,
TSEN34, TRA2A, MSI2, RBM12, RBMX2, ZFHX4, IGF2BP3, ERVK-8, MTREX, RBM15, REXO4, DDX50, CPEB4, CENPB, CNOT7, RNASE13, SRSF11, AGO2, RBM18, DHX33, KARS1, IGF2BP2, LEMD3, RBM8A, ANKRD17,
TOE1, SCAPER, CARHSP1, RNASE10, SFPQ, ZNF638, SNRPA, SRSF12, PPARGC1B, NIFK, HNRNPF, PNMA3, LIN28B, HNRNPK, TEFM, TCEA2, SF3B6, CELF3, MEX3C, G3BP2, RBPMS2, DDX43, DDX41, RNPS1, CPSF1,
TAF15, HNRNPA1L2, DDX59, DHX40, NOVA1, HNRNPM, RBM27, MYEF2, ENPP3, ZFR2, ZFR, PIWIL1, RBM14, HNRNPC, METTL4, DDX39A, DDX19B, ZFHX3, SART3, CIRBP, HEMK2, ZNF385A, ENOX1, TARDBP, RALY,
POLD1, POLN, MTHFSD, POLR1H, ISG20L2, ZNF697, HELQ, SNRNP200, PPIE, TRNAU1AP, SCAF8, AARSD1, TREX2, KRABD2, EIF4B, KHDRBS3, RNASE3, RBMXL2, RNASEH2A, DAZ4, TIGD2, FMR1, NCBP2, ZMAT4, DHX9,
ZRANB3, PABPC5, JRK, RAVER2, POLA1, DAZ1, RNASE7, PABPN1, HNRNPH2, DDX53, EXD3, CSDE1, HNRNPA3, HNRNPH1, GPATCH11, TMEM63A, BLM, TNRC6C, PABPN1L, CELF5, SRSF8, NEIL3, HNRNPCL4, PNO1, SRRT,
SSB, FUS, PTBP1, NEIL1, HNRNPDL, RBM39, RBMY1F, KHDRBS1, RBM12B, DDX49, ZCCHC3, CNBP, IGHMBP2, FXR2, JRKL, SUGP1, FAN1, SETD1A, AEN, A1CF, ZFHX2, PTBP3, RBM10, XRN2, RBM4B,
DHX57, DDX51, EXD2, RIGI, RBM34, POGK, DDX11, TCEA3, TDRD9, DDX25, DDX1, RALYL, RBM15B, ZCCHC13, DDX60L, MATR3, GPATCH1, REV3L, GPKOW, DHX38, R3HDM4, PARN, PNLDC1, TREX1, ERVK-21,
GPATCH4, HNRNPCL2, ZNF622, RBM17, ZNF407, DDX28, HDLBP, HNRNPA2B1, AGO1, ASCC3, CELF1, LIN28A, RBFOX3, EEF1AKMT1, DDX52, GRSF1, NOVA2, CNOT8, STN1, RBM38, DDX4, ERI2, SCAF4, ZCCHC17, PPRC1,
ZCRB1, PTBP2, DHX30, RNASE9, RBM33, PIWIL2, RPP25, RBMY1E, ERVK-10, POLR3K, HEMK1, ZCCHC24, HTATSF1, EIF4A2, RBM24, NELFE, RPS18, CIZ1, AARS1, DHX16, TRA2B, RBMY1A1, DDX24, CSTF2, DNAJC17,
U2AF1, PCBP1, AGO3, CNOT4, SREK1, SREK1IP1, DDX31, ERVK-24, ZNF385D, ZDBF2, ZCCHC4, DDX5, FUBP3, SRSF5, RCAN3, TDRD10, DDX12P, ZRSR2, ERI3, DDB1, PCBP3, DDX23, ZRSR2P1, ZNF385C, RBMS2,
SRSF9, SCAND3, HLTF, MCM3AP, SUGP2, TCEA1, DHX37, PNPT1, RBM20, SND1, POLR2I, RBM42, QKI, RECQL, HERVK_113, KHSRP, ERVK-19, G3BP1, CELF6, ZNF593, EIF3B, RBBP6, RBM3, DDX42, PIWIL3,
TSEN15, REXO2, DARS2, DAZ3, NFX1, DDX10, RBPMS, ZCCHC8, METTL5, HNRNPA0, SNRPC, ENPP2, SRSF1, RNASE12, RNASE1, ESRP2, TUT4, RBM5, PABPC4, EIF4A3, SETD1B, DHX34, LARP4B, HNRNPCL3, RBFOX2,
DDX3X, LARP4, EXOSC10, HFM1, ANKHD1, EIF2S1, RBM22, ZCCHC7, CPSF6, NARS1, ELAVL2, PDCD11, HNRNPA1L3, TIGD5, RBMXL1, ZGPAT, GPANK1, DDX54, TNRC6B, NPM1, NCBP2L, RBM7, MSI1, DDX17, DDX56,
CPEB1, RECQL5, NYNRIN, RBMX, EXD1, EIF4H, DDX18, NUCLEOLIN, RBM25, NEIL2, SF3B4, IGF2BP1, SRSF3, HNRNPLL, RBM6, SF3B3, ERVK-18, HNRNPD, DBF4B, ERVK-5, HNRNPL, SON, ZCCHC2, LARP7, DHX29,
GTF3A, DDX47, SF3A2, BOLL, SRSF6, PABPC1L, CPSF7, DHX36, WBP4, RDM1, HNRNPH3, TIGD7, RBMY1D, SNRNP70, CPSF4, SPEN, COL25A1-DT, RNASE6, SRSF4, MTERF3, DHX8, RTL4, DDX11L8, ZMAT2, DAZL,
R3HDM1, NXF3, PSPC1, MEX3D, DICER1, TSEN2, FANCM, WDHD1, RBMS3, RBM19, MTERF1, ENDOG, RBFOX1, PPIL4, PPARGC1A, MEX3B, SRSF2, DDX55, RTL3, RAVER1, FXR1, DDX60, DND1, NONO, SLTM,
XRN1, RNASE4, NUP35, DDX27, ZCCHC10, ZCCHC14, RBMY1C, PABPC4L, WRN, U2SURP, UPF3B, RBM4, EIF3G, AGO4, ELAVL1, RRP7A, RNASE11, BRIP1, TNRC6A, DDX46, TIA1, POLR2G, SUPT6H, ELAVL4, POLQ,
PABPC1L2A, SRSF10, R3HCC1, ZCCHC12, ANG, FUBP1, RCAN1, POGZ, ZMAT3, RBMS1, BICC1, ESRP1, AARS2, PABPC1, NXF2, RBMXL3, ENOX2, NARS2, MEX3A, CSTF2T, A0AAQ5BHU3, PIWIL4, RBM28, CELF4, EXOG,
RBM43, SYNCRIP, ERCC2, MARF1, NOL8, TRMT2A, TRMT11, HNRNPR, RBM41, RCAN2, RBM23, ZMAT1, RPP25L, U2AF1L4, SPAG7, ABT1, RBM45, SAFB2, SNRPB2, RBM48, ERVK-9, PCBP4, UHMK1, DAZ2, RBM11,
TIAL1, POLE, SETMAR, TBK1, NR0B1, CPEB3, DDX20, POLDIP3, TIGD6, DHX15
